# third cranial nerve disease

Organism: Rattus norvegicus
Source: Alliance of Genome Resources disease annotations
Evidence codes: IEP expression pattern

Diseases of the oculomotor nerve or nucleus that result in weakness or paralysis of the superior rectus, inferior rectus, medial rectus, inferior oblique, or levator palpebrae muscles, or impaired parasympathetic innervation to the pupil. With a complete oculomotor palsy, the eyelid will be paralyzed, the eye will be in an abducted and inferior position, and the pupil will be markedly dilated. Commonly associated conditions include neoplasms, CRANIOCEREBRAL TRAUMA, ischemia (especially in association with DIABETES MELLITUS), and aneurysmal compression. (From Adams et al., Principles of Neurology, 6th ed, p270)

Associated genes (1):
- Ntrk2 (neurotrophic receptor tyrosine kinase 2): marker, IEP PMID:21456016

Identifier: DOID:562
Synonyms: cranial nerve III diseases; disorder of oculomotor nerve; oculomotor nerve disease; Oculomotor Nerve Disorder; oculomotor nerve disorders; Oculomotor Nerve Palsies
Parent terms: is a ocular motility disease; is a cranial nerve disease
